Set: WDFY3
Species: Homo sapiens
Database: Harmonizome dataset Pathway Commons Protein-Protein Interactions
Description: WD repeat and FYVE domain containing 3. This gene encodes a phosphatidylinositol 3-phosphate-binding protein that functions as a master conductor for aggregate clearance by autophagy. This protein shuttles from the nuclear membrane to colocalize with aggregated proteins, where it complexes with other autophagic components to achieve macroautophagy-mediated clearance of these aggregated proteins. However, it is not necessary for starvation-induced macroautophagy. [provided by RefSeq, May 2010] (NCBI Entrez Gene Database, 23001)
Link: http://www.ncbi.nlm.nih.gov/gene/23001
Set type: interacting protein
Association: protein-protein associations from low-throughput or high-throughput protein-protein interaction data
Measurement: association by data aggregation

Genes (1169):
ABCA1, ABCA9, ABCB1, ABI1, ABR, ABRA, ACACA, ACACB, ACAP2, ACSF2, ACTB, ACTBL2, ACTC1, ADAMTS20, ADNP, ADRM1, AGK, AGPAT1, AHCY, AHNAK, AHNAK2, AIFM1, AIFM2, AJAP1, ALB,
ALDH3A2, ALPK3, AMPD1, ANAPC7, ANKFY1, ANLN, ANXA6, ANXA9, AP1S1, AP2A1, AP2A2, AP2B1, AP2M1, AP3B1, AP3D1, AP3M1, AP3S1, AP4B1, APPL2, ARAF, ARAP3, ARCN1, ARF6, ARFGAP1, ARFGEF1,
ARFGEF2, ARFRP1, ARG1, ARHGAP1, ARHGAP17, ARHGAP18, ARHGAP8, ARHGEF1, ARHGEF10L, ARHGEF2, ARHGEF26, ARID4B, ARID5B, ARL15, ARL2, ARL5A, ARL6IP1, ARL8B, ATG12, ATG16L1, ATG3, ATG4B, ATG5, ATG7, ATM,
ATP1A2, ATP5F1A, ATP5F1B, ATP5F1C, ATP5PO, ATP6V0C, ATP6V1A, ATP6V1B2, ATP6V1C2, ATP6V1D, ATP6V1E1, ATP6V1H, ATR, ATXN1, BAG3, BAG4, BAHCC1, BAIAP2, BCAP31, BCAS2, BCKDHA, BICRA, BIN1, BLOC1S1, BLOC1S2,
BLOC1S4, BNIP1, BPTF, BRD10, BRIX1, BRWD1, BTRC, BUB1, C18orf32, C1QBP, C4A, C8orf33, CAB39, CACNA1G, CAD, CALCOCO2, CALD1, CALM1, CALR, CASK, CAVIN3, CBFB, CBR3, CBS, CCM2L,
CCT2, CDC23, CDC26, CDC42, CDC42BPB, CDC42BPG, CDC42EP1, CDC42SE2, CDC5L, CDIPT, CDK1, CDK11A, CDK5, CDK5RAP2, CDV3, CENPV, CEP170, CEP55, CFAP91, CFL1, CHAF1B, CHD4, CHEK1, CHMP6, CHP1,
CIB1, CISD2, CKAP4, CKAP5, CKB, CLASP2, CLCN7, CLEC11A, CLN5, CLPB, CLSTN1, CLTA, CLTC, CLTCL1, CNN3, CNOT11, CNOT4, CNTN5, COA6, COG3, COG4, COG5, COPB1, COPB2, COPE,
COPZ1, COXFA4, CPLX1, CPSF1, CPSF2, CPSF6, CROCC, CSF1, CSMD2, CSNK1D, CSNK2A2, CSTB, CTBP1, CTPS1, CTR9, CTSA, CUL3, CUX1, CYBA, CYP2U1, DACT1, DAP3, DAZAP1, DCTN2, DDB1,
DDX1, DDX17, DDX21, DDX24, DDX27, DDX3X, DDX47, DDX5, DDX51, DENND3, DENND6B, DGAT2L7P, DGKQ, DHX15, DHX30, DHX57, DHX58, DHX9, DIAPH1, DIP2B, DIRAS2, DKC1, DNAAF4, DNAH8, DNAJA1,
DNAJB12, DNAJC10, DNM1L, DOCK1, DOCK5, DOP1B, DPM1, DSP, DTNBP1, DUSP15, DUSP3, DUT, DYNC1I2, DYNC1LI1, DYNC1LI2, DYNLL1, DYNLRB1, ECSIT, EEF1A1, EEF1A2, EEF1B2, EEF1G, EEF2, EEF2K, EFTUD2,
EGFR, EHD1, EHD4, EHHADH, EIF4A1, EIF5A, EIF6, ELAVL1, ELFN1, ELMO3, ENO1, ENO2, EP400, EPB41L2, EPB41L5, EPC1, EPHB2, ERBB3, ERBIN, ERGIC1, ERGIC2, ERLIN2, ERP44, ETV3, ETV6,
EWSR1, EXOC1, EXOC2, EXOC3, EXOC4, EXOC5, EXOC6, EXOC7, EXOC8, EXOSC1, EXOSC10, EXOSC2, EXOSC4, EXOSC9, EXPH5, FAF2, FAM117B, FANCM, FASN, FASTKD1, FAU, FBL, FBXW11, FERMT1, FERMT3,
FGD3, FGD4, FIG4, FLCN, FLII, FLNA, FN1, FNBP1L, FNIP1, FOSL2, FOXC2, FRMD6, FRMPD4, FTSJ3, FUS, FZD10, FZR1, G3BP1, GABARAP, GABARAPL2, GABRR1, GADD45GIP1, GALC, GAPDH, GAPVD1,
GAR1, GBA1, GBF1, GDI2, GEMIN5, GFAP, GFPT1, GLA, GM2A, GMPPA, GNA11, GNAQ, GNL3, GOLGA7, GOLIM4, GOLPH3, GOLPH3L, GOLT1B, GOPC, GOSR1, GOSR2, GPC4, GPC6, GPR158, GPRC5A,
GRSF1, GRTP1, GRWD1, GSK3B, GSTP1, GTF2I, GTF3C4, GTPBP1, GYG1, GYS1, GYS2, H1-0, H1-1, H1-10, H1-2, H2AC4, H2AZ1, H2AZ2, H2BC13, H2BC14, H2BC21, H3-3A, H4C6, HACD3, HADHA,
HADHB, HAT1, HAUS1, HAUS3, HAX1, HCFC2, HGS, HIP1, HIP1R, HIRA, HK1, HLA-B, HNRNPA0, HNRNPA1, HNRNPA2B1, HNRNPA3, HNRNPAB, HNRNPC, HNRNPD, HNRNPDL, HNRNPF, HNRNPH1, HNRNPH2, HNRNPH3, HNRNPK,
HNRNPL, HNRNPM, HNRNPR, HNRNPU, HOOK1, HOOK2, HOXA10, HOXB5, HP1BP3, HPRT1, HSD17B10, HSD17B4, HSDL2, HSP90AA1, HSP90AA2P, HSP90AB1, HSP90B1, HSPA1B, HSPA1L, HSPA4, HSPA5, HSPA6, HSPA7, HSPA8, HSPA9,
HSPB1, HSPD1, HSPE1, HSPH1, HTT, IARS1, IGF2BP1, IGF2BP2, IGF2BP3, IL16, IL1B, ILF2, ILF3, ILK, IMMT, INSM1, IPO5, IRF9, IST1, ITGAL, ITPK1, JAK1, JUN, KALRN, KANK2,
KARS1, KBTBD6, KCNG3, KCNH2, KEAP1, KHDRBS1, KHSRP, KIAA0319, KIF11, KIF12, KIF20B, KIF5B, KLC1, KLC2, KLC4, KLF10, KMT2A, KNTC1, KRT1, KRT10, KRT13, KRT14, KRT16, KRT2, KRT24,
KRT33B, KRT5, KRT6C, KRT71, KRT75, KRT85, KRT9, KYAT3, LAMP1, LAMP2, LAMTOR3, LANCL1, LARP1, LBX2, LCN12, LEMD3, LGALS1, LGALS3BP, LGALS7B, LGMN, LIMS1, LIN7C, LLGL1, LOX, LRBA,
LRP1B, LRRC15, LSG1, LSM2, LUZP1, LYAR, LYN, MAD2L1, MAGEB10, MAGI1, MAP1A, MAP1B, MAP1LC3A, MAP1LC3B, MAP1S, MAP2K2, MAP2K3, MAP2K4, MAP3K1, MAP3K5, MAP3K7, MAP7D1, MAPK1, MAPK13, MAPK14,
MAPK3, MAPK8, MAPKAPK2, MAST4, MATN4, MATR3, MAX, MCF2L2, MCM2, MCM3, MCM4, MCTP2, MDFI, MDH2, MED12L, MFHAS1, MIB1, MIDEAS, MIF, MOB1B, MON2, MOSPD2, MOV10, MPP2, MRGBP,
MRPL14, MRTFA, MSH6, MTDH, MTHFD1, MTOR, MTREX, MTRF1, MUC3A, MUC5AC, MVB12A, MVP, MYBBP1A, MYC, MYO18A, MYO1D, MYO6, MYOF, NAAA, NAGLU, NAIP, NAP1L1, NAPA, NAPG, NAV3,
NBR1, NCAPG, NCOA7, NCOR1, NCOR2, NCSTN, NEDD1, NEDD4, NEK6, NEK9, NEU1, NF1, NF2, NFIL3, NIBAN2, NIP7, NIPSNAP1, NIPSNAP2, NKIRAS2, NKRF, NOMO2, NOP2, NPC1L1, NPM1, NPR1,
NPTX2, NRAS, NRDC, NSF, NSMAF, NUCLEOLIN, NUDC, NUDT1, NUDT16L1, NUDT21, NUP210, NUP88, NUP98, NXF1, OBSCN, OPHN1, OSBP, OSBPL11, OSBPL3, OSBPL8, OTUD4, OXSR1, PABPC1, PABPC4, PACSIN2,
PADI2, PALD1, PCBD1, PCBP1, PCBP2, PCTP, PCYOX1, PDCD4, PDHA2, PDHB, PDIA6, PDLIM4, PDS5A, PDS5B, PDXK, PDZD8, PFDN2, PFN1, PGAM5, PGD, PHF20, PHF6, PHLDA2, PHLDA3, PICK1,
PIK3R1, PIK3R4, PITPNA, PITPNM1, PITX2, PKM, PLA2G4A, PLEK2, PLEKHA1, PLEKHF2, PLEKHH1, PLIN3, PLOD1, PLOD2, PLRG1, PMF1, PML, POFUT2, POLG, POLR1A, POLR3A, POP4, PPA1, PPA2, PPIA,
PPIP5K2, PPM1B, PPP1CA, PPP1CC, PPP2CA, PPP2R1A, PPP2R1B, PPP2R2A, PPP2R2B, PPP2R3B, PPT1, PRDX1, PRDX2, PRDX3, PRDX4, PREX2, PRG4, PRH2, PRKAA1, PRKAB1, PRKAG1, PRKAR1B, PRKAR2A, PRKCI, PRKCZ,
PRKDC, PRMT1, PRMT6, PRPF19, PRPF6, PRR11, PRRC2A, PSAP, PSEN1, PSMA3, PSMB1, PSMC1, PSMC4, PSMD2, PSME3, PTBP1, PTK2, PTK2B, PTP4A1, PTPN1, PTPN6, PTPN9, PUF60, PWP1, QPCTL,
RAB11FIP5, RAB13, RAB18, RAB1A, RAB1B, RAB20, RAB21, RAB25, RAB2A, RAB35, RAB3GAP2, RAB43, RAB5A, RAB5B, RAB7A, RAB8A, RAB9A, RABL2A, RAC1, RAD50, RAE1, RAG1, RALA, RALB, RALGAPA1,
RANBP1, RANBP6, RANGAP1, RAP1A, RAP1GDS1, RAP2B, RB1, RB1CC1, RBBP4, RBFA, RBFOX2, RBM10, RBM14, RBM28, RBM39, RBMXL2, RBX1, RCBTB1, RCN2, REPS1, RFC5, RFX7, RHEB, RHOA, RHOF,
RHOG, RHOT1, RHOT2, RIC8A, RIMS2, RIN1, RINT1, RMND1, RNMT, RO60, ROCK1, RPF2, RPL10, RPL10A, RPL10L, RPL11, RPL12, RPL13, RPL14, RPL15, RPL18, RPL18A, RPL19, RPL21, RPL22,
RPL23, RPL23A, RPL24, RPL26L1, RPL27, RPL28, RPL3, RPL30, RPL31, RPL36, RPL37A, RPL4, RPL5, RPL6, RPL7A, RPL7L1, RPL8, RPLP0, RPLP1, RPLP2, RPP30, RPRD2, RPS10, RPS13, RPS14,
RPS15A, RPS16, RPS17, RPS18, RPS2, RPS20, RPS21, RPS23, RPS24, RPS25, RPS27L, RPS3, RPS4X, RPS5, RPS6, RPS6KA1, RPS6KA3, RPS6KA4, RPS6KA5, RPS7, RPS8, RPS9, RRAS, RRAS2, RRM1,
RRP1, RRP1B, RRS1, RSL1D1, RSU1, RTCB, RUFY1, RUNX1, RUNX2, SACM1L, SACS, SAMD9L, SBNO2, SCAMP1, SCAMP2, SCAMP3, SCAMP4, SCARB2, SCFD2, SCYL1, SDF4, SDHA, SDHB, SEC11C, SEC22B,
SEC23A, SEC23B, SEC24A, SEC24B, SEC24C, SEC31A, SEC61A1, SEC61B, SEC61G, SEL1L, SELENBP1, SEPTIN10, SEPTIN11, SEPTIN2, SEPTIN7, SEPTIN8, SEPTIN9, SERBP1, SERPINH1, SETX, SF3B1, SF3B3, SFPQ, SFT2D2, SGK3,
SGO2, SH2D3A, SH3BP1, SH3GL2, SH3GLB1, SH3GLB2, SH3RF1, SHANK2, SHD, SHE, SIGMAR1, SIPA1L3, SKP1, SLC25A10, SLC25A3, SLC25A5, SLC25A6, SLC30A9, SLK, SMAD2, SMAD4, SMARCA5, SMARCB1, SMC1A, SMC3,
SMC4, SMC6, SMTN, SMYD4, SNAP23, SNAP29, SNAPIN, SNCA, SNF8, SNRNP200, SNRNP70, SNRPA, SNRPB, SNRPC, SNRPD1, SNRPD2, SNRPD3, SNRPE, SNRPF, SNRPG, SNTB2, SNX1, SNX12, SNX13, SNX14,
SNX15, SNX17, SNX19, SNX2, SNX27, SNX3, SNX4, SNX5, SNX6, SNX7, SNX8, SNX9, SPATA31H1, SPC25, SPTAN1, SQOR, SQSTM1, SRP14, SRP9, SRRM2, SRSF1, SRSF10, SRSF3, SRSF5, SRSF7,
SSB, SSBP1, SSR4, ST6GALNAC6, STAM, STARD7, STAT1, STAT3, STAT5A, STAT5B, STAT6, STBD1, STEAP3, STK38, STK39, STOML2, STX12, STX17, STX18, STX3, STX4, STX5, STX7, STXBP2, STXBP3,
SUCLG1, SUCLG2, SUV39H1, SYK, SYNCRIP, SYNE1, SYNJ2BP, TAF15, TAF2, TAGLN2, TAOK1, TAOK3, TAP1, TAP2, TBC1D1, TBC1D10B, TBC1D15, TBC1D17, TBC1D4, TBC1D9B, TBL2, TCP1, TDG, TEFM, TELO2,
TENM2, TEX10, TEX2, TFG, TGFBRAP1, THOC6, TIA1, TIAL1, TIMM50, TJP2, TLN1, TM9SF1, TMED1, TMEM131L, TMEM160, TMPRSS11A, TNFAIP8, TNFRSF18, TNK1, TNPO1, TNR, TNRC6B, TNS2, TOP1, TPH1,
TPI1, TPP1, TRA2A, TRABD2A, TRAF6, TRAK1, TRAP1, TRAPPC3, TRAPPC4, TRAPPC5, TRIM28, TRIM39, TRPM1, TRRAP, TSC1, TSG101, TSR1, TSR2, TTC19, TTI1, TUBA1C, TUBA4A, TUBB, TUBB1, TUBB2A,
TUBB3, TUBB4B, TUBB6, TUBGCP2, TUFM, TXLNA, TXN, U2AF1, U2AF2, U2SURP, UBA1, UBA52, UBC, UBTF, UNC80, UNC93B1, UQCRFS1, URGCP, USE1, USO1, USP10, USP36, USP48, USP9X, VAC14,
VAMP3, VAPA, VAPB, VASP, VIM, VPS11, VPS16, VPS18, VPS25, VPS26A, VPS28, VPS29, VPS33A, VPS33B, VPS35, VPS36, VPS37B, VPS39, VPS45, VPS51, VPS52, VRK1, VTA1, WASH2P, WASHC4,
WASHC5, WBP2, WDFY1, WDR77, WDR82, WIPF1, WLS, XKRX, XPO4, XPO7, XPOT, XRCC5, XRCC6, XRN2, XYLT1, YAE1, YAF2, YBX1, YBX3, YIF1A, YKT6, YTHDC2, YTHDF2, YWHAE, YWHAQ,
YWHAZ, ZBTB18, ZBTB40, ZC3H18, ZC3H4, ZC3H7B, ZC3HAV1L, ZFHX3, ZFPL1, ZNF106, ZNF354B, ZNF510, ZNF541, ZNF586, ZNF703, ZNF740, ZW10, ZWILCH, ZZEF1
